lipid phosphatase activity
Rattus norvegicus, Gene Ontology annotations

Catalysis of the reaction: a phospholipid + H2O = a lipid + phosphate.

Identifier: GO:0042577
Parent terms: is a phosphatase activity
Child terms with annotated genes: phosphatidate phosphatase activity (13); sphingosine-1-phosphate phosphatase activity (7); ceramide-1-phosphate phosphatase activity (3)
Aspect: molecular function
Evidence codes: IBA biological aspect of ancestor; IDA direct assay; ISO sequence orthology; ISS sequence or structural similarity

Genes annotated directly (5):
- Ephx2 (epoxide hydrolase 2): enables, ISS; IBA; ISO
- Plpp1 (phospholipid phosphatase 1): enables, ISO
- Plpp3 (phospholipid phosphatase 3): enables, ISO
- Plpp6 (phospholipid phosphatase 6): enables, ISO
- Plppr4 (phospholipid phosphatase related 4): enables, IDA PMID:12730698

Shown not to apply (1):
- Plpp7 (phospholipid phosphatase 7 (inactive))

Further genes annotated to more specific terms (12):
- Lpin3 (lipin 3)
- Plpp4 (phospholipid phosphatase 4)
- Lpin1 (lipin 1)
- Sgpp1 (sphingosine-1-phosphate phosphatase 1)
- Plppr2 (phospholipid phosphatase related 2)
- Sgpp2 (sphingosine-1-phosphate phosphatase 2)
- Plpp7 (phospholipid phosphatase 7 (inactive))
- Plppr3 (phospholipid phosphatase related 3)
- Plpp2 (phospholipid phosphatase 2)
- Plppr1 (phospholipid phosphatase related 1)
- Plpp5 (phospholipid phosphatase 5)
- Lpin2 (lipin 2)
